GO term: Shu complex
Species: Danio rerio
Database: Gene Ontology annotations
Description: A protein complex involved in error-free DNA post-replication repair (PRR). In Saccharomyces cerevisiae the complex contains Csm2p, Psy3p, Shu1p, and Shu2p.
Identifier: GO:0097196
Parent terms: is a protein-containing complex
Aspect: cellular component
Evidence codes: IBA biological aspect of ancestor

Genes annotated directly (2):
- zswim7 (zinc finger, SWIM-type containing 7): part of, IBA
- swsap1 (SWIM-type zinc finger 7 associated protein 1): part of, IBA
